Organism: Sus scrofa
Source: Gene Ontology annotations
Aspect: biological process
Evidence codes: IEA electronic annotation

Genes annotated directly (1):
- WAPL (WAPL cohesin release factor): involved in, IEA

Further genes annotated to more specific terms (3):
ATRX, NAA10, TNKS

GO term: negative regulation of sister chromatid cohesion
Any process that stops, prevents, or reduces the frequency, rate or extent of sister chromatid cohesion.
Identifier: GO:0045875
Synonyms: down regulation of sister chromatid cohesion; down-regulation of sister chromatid cohesion; downregulation of sister chromatid cohesion
Parent terms: is a regulation of sister chromatid cohesion; is a negative regulation of cell cycle process; is a negative regulation of chromosome organization
Regulates: negatively regulates sister chromatid cohesion
Child terms with annotated genes: negative regulation of maintenance of sister chromatid cohesion (3)
